Organism: Aspergillus nidulans FGSC A4
Source: Gene Ontology annotations
Aspect: molecular function
Evidence codes: IBA biological aspect of ancestor; IEA electronic annotation

Genes annotated directly (1):
- ANIA_00840: enables, IBA; IEA

GO term: 2-isopropylmalate synthase activity
Catalysis of the reaction: 3-methyl-2-oxobutanoate + acetyl-CoA + H2O = (2S)-2-isopropylmalate + CoA + H+.
Identifier: GO:0003852
Parent terms: is a acyltransferase activity, acyl groups converted into alkyl on transfer
